fluorometholone
Homo sapiens, Probes & Drugs

Targets (8):
- HTT (huntingtin): biochemical pActivity 5.2
- RORC (RAR related orphan receptor C): biochemical pActivity 5.75
- PGR (progesterone receptor): biochemical pActivity 6.53
- AR (androgen receptor): biochemical pActivity 6.07
- NR3C1 (nuclear receptor subfamily 3 group C member 1): agonist; biochemical pActivity 8.8; cellular pActivity 8.63; drug target
- NR1I2 (nuclear receptor subfamily 1 group I member 2): biochemical pActivity 5.89; cellular pActivity 5.2
- GAA (alpha glucosidase): biochemical pActivity 6.75
- HIF1A (hypoxia inducible factor 1 subunit alpha): biochemical pActivity 8.0
